# Defective Pyroptosis R-HSA-9710421

Organism: Homo sapiens
Source: Enrichr library Reactome 2022
Set type: genes taking part in a curated pathway
Resource: https://reactome.org/download-data

Genes (42):
DNMT1, DNMT3A, DNMT3B, EED, EZH2, GSDME, H2AB1, H2AC14, H2AC19, H2AC20, H2AC4, H2AC6, H2AC7, H2AJ, H2AX, H2AZ1, H2AZ2, H2BC1, H2BC11, H2BC12, H2BC12L, H2BC13, H2BC14, H2BC15, H2BC17,
H2BC21, H2BC26, H2BC3, H2BC4, H2BC5, H2BC9, H3-3B, H3C13, H3C7, H4C15, POLA1, POLA2, PRIM1, PRIM2, RBBP4, RBBP7, SUZ12
